Gene list: Stargardt disease ORPHA:827
Species: Homo sapiens
Database: Enrichr library Orphanet Augmented 2021
Set type: genes associated with a disease
Resource: http://www.orphadata.org/

Genes (105):
- ID4 (inhibitor of DNA binding 4)
- TMEM35A (transmembrane protein 35A)
- IGFBP5 (insulin like growth factor binding protein 5)
- TRIM2 (tripartite motif containing 2)
- MAGI1 (membrane associated guanylate kinase, WW and PDZ domain containing 1)
- BRINP1 (BMP/retinoic acid inducible neural specific 1)
- SEMA6D (semaphorin 6D)
- PLCB4 (phospholipase C beta 4)
- GSTA4 (glutathione S-transferase alpha 4)
- FLRT3 (fibronectin leucine rich transmembrane protein 3)
- KALRN (kalirin RhoGEF kinase)
- WIF1 (Wnt inhibitory factor 1)
- DZIP1 (DAZ interacting zinc finger protein 1)
- FBXL7 (F-box and leucine rich repeat protein 7)
- LIFR (LIF receptor subunit alpha)
- PTPRT (protein tyrosine phosphatase receptor type T)
- CNTN3 (contactin 3)
- SCARA3 (scavenger receptor class A member 3)
- IMPG1 (interphotoreceptor matrix proteoglycan 1)
- ESRRG (estrogen related receptor gamma)
- EML1 (EMAP like 1)
- PLPPR4 (phospholipid phosphatase related 4)
- PFN2 (profilin 2)
- PARD3B (par-3 family cell polarity regulator beta)
- TMEM47 (transmembrane protein 47)
- SHROOM2 (shroom family member 2)
- SLIT2 (slit guidance ligand 2)
- PTPN21 (protein tyrosine phosphatase non-receptor type 21)
- DDAH1 (dimethylarginine dimethylaminohydrolase 1)
- GJA1 (gap junction protein alpha 1)
- PCDHB3 (protocadherin beta 3)
- SHROOM3 (shroom family member 3)
- ASAP3 (ArfGAP with SH3 domain, ankyrin repeat and PH domain 3)
- USH2A (usherin)
- MAPK10 (mitogen-activated protein kinase 10)
- ATP9A (ATPase phospholipid transporting 9A)
- PRKAA2 (protein kinase AMP-activated catalytic subunit alpha 2)
- RNF152 (ring finger protein 152)
- PRKG1 (protein kinase cGMP-dependent 1)
- NCKAP1 (NCK associated protein 1)
- ELOVL4 (ELOVL fatty acid elongase 4)
- SULF1 (sulfatase 1)
- PROM1 (prominin 1)
- CC2D2A (coiled-coil and C2 domain containing 2A)
- PCDHB15 (protocadherin beta 15)
- CSRNP3 (cysteine and serine rich nuclear protein 3)
- TRIL (TLR4 interactor with leucine rich repeats)
- ENAH (ENAH actin regulator)
- PDZRN3 (PDZ domain containing ring finger 3)
- NME5 (NME/NM23 family member 5)
- GUCY1A2 (guanylate cyclase 1 soluble subunit alpha 2)
- DKK3 (dickkopf Wnt signaling pathway inhibitor 3)
- CADPS2 (calcium dependent secretion activator 2)
- SH3D19 (SH3 domain containing 19)
- CAP2 (cyclase associated actin cytoskeleton regulatory protein 2)
- NBEA (neurobeachin)
- PCDHB4 (protocadherin beta 4)
- LRP4 (LDL receptor related protein 4)
- RGS7BP (regulator of G protein signaling 7 binding protein)
- OPCML (opioid binding protein/cell adhesion molecule like)
- CDH11 (cadherin 11)
- TCEAL7 (transcription elongation factor A like 7)
- PRICKLE2 (prickle planar cell polarity protein 2)
- DENND2B (DENN domain containing 2B)
- MPDZ (multiple PDZ domain crumbs cell polarity complex component)
- RCAN2 (regulator of calcineurin 2)
- WASF3 (WASP family member 3)
- KIAA1217 (KIAA1217)
- LRATD1 (LRAT domain containing 1)
- PCDH19 (protocadherin 19)
- PTPRK (protein tyrosine phosphatase receptor type K)
- EFS (embryonal Fyn-associated substrate)
- CNGB3 (cyclic nucleotide gated channel subunit beta 3)
- DIXDC1 (DIX domain containing 1)
- RNF180 (ring finger protein 180)
- CPE (carboxypeptidase E)
- RUNX1T1 (RUNX1 partner transcriptional co-repressor 1)
- ERBB4 (erb-b2 receptor tyrosine kinase 4)
- TUSC3 (tumor suppressor candidate 3)
- SORBS2 (sorbin and SH3 domain containing 2)
- ZNF423 (zinc finger protein 423)
- DCLK1 (doublecortin like kinase 1)
- NLGN4X (neuroligin 4 X-linked)
- DNALI1 (dynein axonemal light intermediate chain 1)
- ADGRL2 (adhesion G protein-coupled receptor L2)
- NTM (neurotrimin)
- ABCA4 (ATP binding cassette subfamily A member 4)
- TJP1 (tight junction protein 1)
- PTPRD (protein tyrosine phosphatase receptor type D)
- PTN (pleiotrophin)
- NFASC (neurofascin)
- MAP2 (microtubule associated protein 2)
- FRAS1 (Fraser extracellular matrix complex subunit 1)
- PLEKHA5 (pleckstrin homology domain containing A5)
- FRZB (frizzled related protein)
- PBX1 (PBX homeobox 1)
- YAP1 (Yes1 associated transcriptional regulator)
- FAM13C (family with sequence similarity 13 member C)
- PRPH2 (peripherin 2)
- TUB (TUB bipartite transcription factor)
- MAP6 (microtubule associated protein 6)
- KDR (kinase insert domain receptor)
- CACNA2D1 (calcium voltage-gated channel auxiliary subunit alpha2delta 1)
- MARK1 (microtubule affinity regulating kinase 1)
- MAP1B (microtubule associated protein 1B)
